Disease: Meckel syndrome 11
Species: Rattus norvegicus
Database: Rat Genome Database disease ontology annotations
Description: A Meckel syndrome that has material basis in homozygous mutation in the TMEM231 gene on chromosome 16q23.
Identifier: DOID:0061296
Synonyms: Meckel Syndrome, Type 11; MKS11
Parent terms: is a autosomal recessive disease; is a Meckel syndrome
Evidence codes: ISO sequence orthology

Genes annotated directly (1):
- Tmem231 (transmembrane protein 231): ISO from OMIM; ISO from ClinVar PMID:16199547
